Organism: Homo sapiens
Source: Enrichr library PFOCR Pathways 2023
Set type: genes read from a pathway figure of a published paper
Resource: https://pfocr.wikipathways.org/

Genes (9):
- PRKCB (protein kinase C beta)
- PTK2 (protein tyrosine kinase 2)
- PC (pyruvate carboxylase)
- CRK (CRK proto-oncogene, adaptor protein)
- SOCS3 (suppressor of cytokine signaling 3)
- PXN (paxillin)
- PCX
- PRKCD (protein kinase C delta)
- RB1 (RB transcriptional corepressor 1)

Set: PMC5803917 F6
Study: PMC5803917
